# CHEMBL1672547

Organism: Homo sapiens
Source: Probes & Drugs

Targets (4):
- NR3C1 (nuclear receptor subfamily 3 group C member 1): cellular pActivity 6.28
- AR (androgen receptor): cellular pActivity 6.19
- PGR (progesterone receptor): cellular pActivity 9.16
- NR3C2 (nuclear receptor subfamily 3 group C member 2): cellular pActivity 5.58
